GO term: DNA integration
Species: Xenopus laevis
Database: Gene Ontology annotations
Description: The process in which a DNA segment is incorporated into another, usually larger, DNA molecule such as a chromosome.
Identifier: GO:0015074
Parent terms: is a DNA metabolic process
Aspect: biological process
Evidence codes: IEA electronic annotation

Genes annotated directly (2):
- dhx36.S (DEAH-box helicase 36 S homeolog): acts upstream of or within, IEA
- gin1.L (gypsy retrotransposon integrase 1 L homeolog): acts upstream of or within, IEA
